toll-like receptor 10 signaling pathway
Homo sapiens, Harmonizome dataset GO Biological Process Annotations

Any series of molecular signals generated as a consequence of binding to toll-like receptor 10. (Gene Ontology, GO_0034166)

Link: http://amigo.geneontology.org/amigo/term/GO:0034166
Set type: biological process
Association: gene-biological process associations from curated gene annotations
Measurement: association by literature curation

Genes (64):
ATF1, ATF2, CDK1, CHUK, CREB1, DUSP3, DUSP4, DUSP6, DUSP7, ELK1, FOS, IKBKB, IKBKG, IRAK1, IRAK2, IRAK4, JUN, MAP2K1, MAP2K2, MAP2K3, MAP2K4, MAP2K6, MAP2K7, MAP3K1, MAP3K7,
MAPK1, MAPK10, MAPK11, MAPK14, MAPK3, MAPK7, MAPK8, MAPK9, MAPKAPK2, MAPKAPK3, MEF2A, MEF2C, MYD88, NFKB1, NFKB2, NFKBIA, NFKBIB, NOD1, NOD2, PELI1, PELI2, PPP2R5D, RELA, RIPK2, RPS27A,
RPS6KA1, RPS6KA2, RPS6KA3, RPS6KA5, TAB1, TAB2, TAB3, TLR10, TLR5, TRAF6, UBA52, UBB, UBC, UBE2N
